Organism: Homo sapiens
Source: ChEA3 tissue library, lung
Content: genes co-expressed with the factor in samples of this tissue

Co-expressed genes (300):
GSK3A, CIC, KMT2B, LRP3, LRFN3, MAP3K10, FBRS, SCAF1, ZNF358, ZNF768, ZNF865, ATXN7L3, CENPB, SCRIB, CTDNEP1, UBXN6, ESRRA, SYMPK, TNK2, STRN4, PRR22, ERF, AXIN1, CHMP4B, PAK4,
SAMD4B, VEGFB, PKN1, SUPT5H, PTMS, PRR12, FKBP8, HNRNPUL1, SLC2A4RG, MGAT4B, IQSEC2, GRAMD1A, RAB11FIP3, GRINA, BAG6, ZBTB7B, NPDC1, KCTD15, WASH7P, GNB2, BTBD2, RP5-1187M17.10, TATDN2, DBNDD1, RUSF1,
CNOT3, CLCN7, MEGF8, WBP1, SLC38A10, RFNG, PPDPF, REXO1, KIFC2, FBL, BCL2L1, AP3D1, CIZ1, ULK1, MLLT1, INPP5J, SLC4A2, REPIN1, FBXL19, ANAPC2, UBE2Q1, GIPC1, RAB35, PTOV1, FBRSL1,
ATXN2L, CLPTM1, MAFG, ARL8A, SCNN1D, TLE5, MBD6, INF2, ILRUN, SYVN1, TBKBP1, RABL6, NUCB1, MAZ, UBALD1, SOX12, ATN1, RBM42, ZNF316, PRKACA, PGAP6, TBC1D10B, ZMIZ2, RNF44, FO538757.1,
UBTF, GTPBP6, RPS16, RBM10, VPS37C, NFKBIB, ZBTB12, RAB5C, GLIS2, GJD3, CPSF1, PCNX3, GPAA1, ACTN4, KLF16, HSF1, TSC22D4, NPEPL1, NELFB, WDR81, RP11-261C10.7, LRRC45, UNC45A, ZNF777, MED25,
KLHDC7A, TBC1D17, ARHGAP33, PPP1R12C, LEMD2, PAF1, TOR4A, RPS11, ZNF512B, SAMD1, LRFN4, ZNF598, CDC25B, KDM5C, HNRNPL, SRC, ZNF787, PTPA, WIZ, CCDC106, TMEM94, GHDC, UBQLN4, SLC45A4, RUSC2,
ARHGAP35, ASIC3, CD99L2, PPP1R16A, KLF13, PCED1A, CDR2L, CDC42BPB, PIGQ, CAPN15, C8orf82, JADE2, XAB2, CCDC97, SLC33A2, SPINDOC, THRA, ABR, BOP1, KAT2A, ENTPD6, ZFTRAF1, SORBS3, TMEM250, AP2A2,
EGLN2, HNRNPUL2-BSCL2, SQSTM1, SENP3, PRR36, RBCK1, RP11-274B21.3, HTR3A, FAM234A, GIT1, TMEM86B, ZNF213, LONP1, ARHGDIA, SH3GLB2, TFE3, NR2F6, SETD1A, NFE2L1, GPRIN2, CUEDC1, SPPL2B, MAPK11, ABHD16B, DVL1,
MYPOP, AKT1S1, CORO1B, HIRA, RALY, PRAG1, MTA1, POLRMT, MAP3K11, ZDHHC8, CNOT12, CTDSP1, EPB41L1, RAB3IL1, PWWP2B, MAPKAPK2, WASH3P, GDF1, SHC2, RP1-37N7.5, TBC1D9B, HKDC1, SBF1, SLC27A4, SREBF2,
PCGF2, PACS1, RAP1GAP, ZSWIM9, SEPHS2, SLC52A2, FBXW4, LSM14B, SETD1B, AP2A1, DNAJB2, INTS1, NHERF2, PHETA1, ARF3, CEP170B, PLEKHM2, CCHCR1, NOP53, RPL23AP42, TMEM54, MNT, PRR15, AIFM2, U2AF2,
ZNF467, TBC1D3L, RAI1, ITGB5, ARHGAP39, CAMSAP3, UCN, SH2B1, CAPNS1, ZNF444, DOK4, MIB2, RP11-60C6.5, LASP1, FAAP100, BAIAP2L2, FOXK2, GDI1, LMTK3, AKT2, TESK1, ANO8, SDF4, CHMP1A, ZC3H18,
DMPK, RP11-274B21.4, ARVCF, SIPA1L3, KDELR1, TP53I13, PRPF19, NR0B1, PSKH1, TAOK2, COASY, NECTIN2, HDAC10, LSR, G6PD, WDTC1, MINK1, TSSK5P, MEN1, FBXO17, UBA1, RTN3, SIX5, HS1BP3, SCARB1

Transcription factor: USF2 (upstream transcription factor 2, c-fos interacting)
